Organism: Mus musculus
Source: miEAA, miRTarBase mature

microRNAs (31):
mmu-miR-192-5p, mmu-miR-369-3p, mmu-miR-374b-5p, mmu-miR-466d-3p, mmu-miR-410-3p, mmu-miR-374c-5p, mmu-miR-590-3p, mmu-miR-467g, mmu-miR-466c-3p, mmu-miR-467f, mmu-miR-1b-5p, mmu-miR-200b-3p, mmu-miR-329-3p, mmu-miR-344d-3p, mmu-miR-466i-3p, mmu-miR-297b-3p, mmu-miR-466m-3p, mmu-miR-466b-3p, mmu-miR-466e-3p, mmu-miR-1839-3p, mmu-miR-429-3p, mmu-miR-466f-3p, mmu-miR-466o-3p, mmu-miR-466p-3p, mmu-miR-200c-3p,
mmu-miR-466a-3p, mmu-miR-362-3p, mmu-miR-215-5p, mmu-miR-669f-3p, mmu-miR-344e-3p, mmu-miR-466l-3p

microRNA set: Hist1h1d
